fatty liver; metabolic syndrome x
Homo sapiens, Harmonizome dataset GAD Gene-Disease Associations

disease cluster belonging to disease group metabolic (Genetic Association Database)

Set type: disease
Association: gene-disease associations curated from genetic association studies
Measurement: genetic association by data aggregation from genome-wide association and other genetic association studies

Genes (13):
HNF1A JMJD1C LIPC CPN1 GGT1 GPLD1 LEP ADIPOQ PPARGC1A PEMT TNF ABO PPARG
